Transcription factor: GLMP (glycosylated lysosomal membrane protein)
Species: Homo sapiens
Database: ChEA3 tissue library, lung
Content: genes co-expressed with the factor in samples of this tissue

Co-expressed genes (300):
GBA1, VAT1, GLB1, GRINA, ANO10, NCSTN, PLOD3, ABHD12, CD276, DDOST, NAGLU, TMEM115, PLOD1, PGAP6, SHISA4, ATOSB, P4HB, PPIB, ACO1, PIGT, CD63, SDF4, SLC17A5, ACP2, ANXA5,
MFGE8, PLBD2, CERCAM, SCYL1, PEPD, UQCRC1, SERINC2, FAM234A, COPS7A, RRAGA, EDEM2, DPP7, ELK1, EVA1B, SGSH, DKK3, HECTD3, COMT, SEC61A1, FKBP10, SEC13, HADHB, NEU1, ALDH4A1, ATP6AP1,
RTL8C, BCAR1, P3H3, HEXA, HS1BP3, TMEM214, SSR2, AP2A1, STT3A, CTSB, PHLDA3, DNASE2, MAN2B2, SLC25A1, SMPD1, KDELR3, VPS18, GNPDA1, CHPF2, COPG1, TSPAN4, SEC24D, PI4K2A, RAB5C, MXRA8,
PLA2G15, PCDHGA11, SLC39A7, ARSB, DOLK, VEGFB, IPO13, SLC39A13, FNDC4, SURF4, HEXB, PLD3, SLC31A1, NUCB1, LRRC41, YIPF3, TOR4A, ITGA5, MUL1, VAC14, ATP6V1H, PCDHGA12, CLIP3, EXT2, ATP6V0D1,
PPP2R1A, TMEM127, CES2, KDELR1, LGALS1, RNPEP, ALAS1, SRPX, TMED9, SLC35B2, DCTD, GPR176, PDCD1LG2, RPN2, MOGS, PCDHGB5, ZFYVE1, MARVELD1, PHC2, RGMB, WNT5B, GNAI2, RFNG, RP11-45M22.4, B3GNT9,
MMP14, PEA15, RHOC, UBTD1, LMAN2, LZTS2, ATP6V1E1, TPRG1L, RNF185, NT5E, ARCN1, CSDC2, CALU, PLIN3, WSB2, PSKH1, URM1, LTAP1, MLX, PEX19, G6PC3, LARP6, SLC36A1, TIMP2, CHPF,
CUEDC2, CTHRC1, EMC7, TMEM129, TTYH3, RNH1, PDIA6, SLC25A6, HSD3B7, MRAS, SEC31A, SIL1, SLC38A7, VASN, ARHGDIA, CTSD, MAGED4B, TPD52L2, SSR3, ECM1, NECTIN2, PLEKHB2, EFEMP2, MPZL1, MAN1B1,
ELOVL1, TSPO, GBE1, GPAA1, TMEM158, AP1S1, AHRR, GALNT5, TMEM9, RAB11FIP5, RAB34, PTPA, VPS35L, ERCC2, MANBA, SECTM1, MAPK3, SPON2, GPX8, GREM1, SOAT1, CORO1B, GNA12, ACTR1A, PCYT2,
PLEKHM2, SIGMAR1, DNASE1L1, XKR8, CLPTM1, TRIP6, VAMP3, POMGNT1, CNTNAP1, GORASP2, B3GAT3, LGALS3BP, RPN1, LRFN3, HTRA1, SLC2A6, PCDHGB4, LAMP2, PHYH, ERGIC3, HACL2, LYPLA2, AP2M1, EMC1, CTSL,
MGAT4B, FAM114A1, CDIPT, PLPPR2, ABCF3, SERPINH1, C6orf120, MAGED1, TSLIG3A, FIBCD1, TRAM2, SLC2A10, ST6GALNAC4, DRP2, GYS1, CTD-2228K2.1, MANF, PCDHGA7, CDKN1A, NID2, ITM2C, RETSAT, HADHA, SRM, NAGA,
COPA, TMED7-TICAM2, TRPV2, PDIA3, GPSM1, RUSC2, LRPAP1, AC008522.1, GRN, B4GALT7, SLC35A2, MAP1A, AK5, FOXL1, TOR1B, TCN2, SLC26A6, CLIP2, PCDHGA4, RP11-589M4.4, MEIS3, PGAP4, PEX6, ERGIC1, QSOX1,
TMEM250, LDOC1, SLC38A12, FUCA2, ARSJ, ATP6V1A, SYDE1, CDC42EP3, FAM20C, KCNMA1, BTBD2, CAPG, DIRAS1, ARL8A, TGFBI, HSD17B14, PIGS, NOMO1, LOX, DAP, UBE2Z, LAMC1, PIP5K1C, NTF3, TPRA1
